Abnormal Ovarian Folliculogenesis MP:0001130
Mus musculus, Enrichr library MGI Mammalian Phenotype Level 4 2024

Set type: genes associated with a phenotype
Resource: http://www.informatics.jax.org/

Genes (35):
- Abhd2 (abhydrolase domain containing 2)
- Ahr (aryl-hydrocarbon receptor)
- Apc (APC, WNT signaling pathway regulator)
- Aqp8 (aquaporin 8)
- Bax (BCL2-associated X protein)
- Bmp15 (bone morphogenetic protein 15)
- Ccnd2 (cyclin D2)
- Chst3 (carbohydrate sulfotransferase 3)
- Csf1 (colony stimulating factor 1 (macrophage))
- Cyp27b1 (cytochrome P450, family 27, subfamily b, polypeptide 1)
- Eef2k (eukaryotic elongation factor-2 kinase)
- Esr1 (estrogen receptor 1 (alpha))
- Fancg (Fanconi anemia, complementation group G)
- Figla (folliculogenesis specific basic helix-loop-helix)
- Foxo3 (forkhead box O3)
- Fshr (follicle stimulating hormone receptor)
- Gas2 (growth arrest specific 2)
- Gclm (glutamate-cysteine ligase, modifier subunit)
- Gdf9 (growth differentiation factor 9)
- Irs2 (insulin receptor substrate 2)
- Kit (Kit proto-oncogene receptor tyrosine kinase)
- Kitl (kit ligand)
- Lfng (LFNG O-fucosylpeptide 3-beta-N-acetylglucosaminyltransferase)
- Mlh1 (mutL homolog 1)
- Otx1 (orthodenticle homeobox 1)
- PRDM7
- Sfrp4 (secreted frizzled-related protein 4)
- Sh2b1 (SH2B adaptor protein 1)
- Sox3 (SRY (sex determining region Y)-box 3)
- Star (steroidogenic acute regulatory protein)
- Ube3a (ubiquitin protein ligase E3A)
- Zcwpw1 (zinc finger, CW type with PWWP domain 1)
- Zglp1 (zinc finger, GATA-like protein 1)
- Zp1 (zona pellucida glycoprotein 1)
- Zp3 (zona pellucida glycoprotein 3)
